Organism: Homo sapiens
Source: Harmonizome dataset HMDB Metabolites of Enzymes
Set type: metabolite
Association: protein-metabolite associations by manual literature curation
Measurement: association by literature curation

Genes (34):
APOA1 MOGAT2 SLC27A1 PNLIPRP1 LPL APOE MTTP PLB1 P4HB PNPLA4 PNPLA3 LIPE MOGAT1 PNLIP APOA4 APOA5 MOGAT3 CPT2 CPT1B DGAT1 CES1 LIPG APOC3 CD36 LIPA
LIPF CPT1A LIPC CETP DGAT2 CEL PNLIPRP2 APOB MGLL

Set: TG(20:2n6/20:2n6/20:4(5Z,8Z,11Z,14Z))
Link: http://www.hmdb.ca/metabolites/HMDB53487
